GO term: Wnt receptor activity
Species: Bos taurus
Database: Gene Ontology annotations
Description: Combining with a Wnt protein and transmitting the signal across the plasma membrane to initiate a change in cell activity.
Identifier: GO:0042813
Synonyms: Wnt-activated receptor activity
Parent terms: is a transmembrane signaling receptor activity
Aspect: molecular function
Evidence codes: IBA biological aspect of ancestor; IEA electronic annotation; ISS sequence or structural similarity

Genes annotated directly (4):
- FZD7 (frizzled class receptor 7): enables, IBA; IEA
- FZD8 (frizzled class receptor 8): enables, IBA
- FZD5 (frizzled class receptor 5): enables, IBA; IEA
- FZD6 (frizzled class receptor 6): enables, IBA; IEA

Genes annotated directly: enables, IEA (6):
- FZD10 (frizzled class receptor 10)
- FZD4 (frizzled class receptor 4)
- FZD9 (frizzled class receptor 9)
- LRP5 (LDL receptor related protein 5)
- LRP6 (LDL receptor related protein 6)
- PKD1 (polycystin 1, transient receptor potential channel interacting)

Shown not to apply (1):
- TSPAN12 (tetraspanin 12): enables, ISS
